Organism: Homo sapiens
Source: Harmonizome dataset GeneRIF Biological Term Annotations
Set type: biological term
Association: gene-biological term associations from literature-supported statements describing functions of genes
Measurement: association by literature curation

Genes (11):
CACNA1A, CASK, CRYAA, FGF14, FRMD7, GJC2, GPR143, KCNV2, PAX6, SLC38A8, WDR81

Gene list: nystagmus
Rhythmic, involuntary oscillations of one or both eyes related to abnormality in fixation, conjugate gaze, or vestibular mechanisms. (Human Phenotype Ontology, HP_0000639)
